Organism: Homo sapiens
Source: GenCC gene-disease validity submissions

Genes (1):
- SPTLC1 (serine palmitoyltransferase long chain base subunit 1): strong (autosomal dominant, Labcorp Genetics (formerly Invitae)) PMID:250360 PMID:251382; strong (autosomal dominant, PanelApp Australia) PMID:20097765 PMID:21618344; definitive (autosomal dominant, ClinGen) PMID:2204557 PMID:11242114

Disease: neuropathy, hereditary sensory and autonomic, type 1A
Identifier: MONDO:0008086
